Organism: Homo sapiens
Source: Enrichr library PhenGenI Association 2021
Set type: genes mapped to variants associated with a trait
Resource: https://www.ncbi.nlm.nih.gov/gap/phegeni

Genes (33):
- C19orf44 (chromosome 19 open reading frame 44)
- C6orf15 (chromosome 6 open reading frame 15)
- CALR3 (calreticulin 3)
- CCHCR1 (coiled-coil alpha-helical rod protein 1)
- CHERP (calcium homeostasis endoplasmic reticulum protein)
- CNEP1R1 (CTD nuclear envelope phosphatase 1 regulatory subunit 1)
- COP1P1 (COP1 pseudogene 1)
- DTWD2 (DTW motif tRNA-uridine aminocarboxypropyltransferase 2)
- EPB41L3 (erythrocyte membrane protein band 4.1 like 3)
- EPS15L1 (epidermal growth factor receptor pathway substrate 15 like 1)
- HCG22 (HLA complex group 22)
- HCG27 (HLA complex group 27)
- HLA-B (major histocompatibility complex, class I, B)
- HLA-C (major histocompatibility complex, class I, C)
- KLF2 (KLF transcription factor 2)
- LZTFL1 (leucine zipper transcription factor like 1)
- MANBA (mannosidase beta)
- MED26 (mediator complex subunit 26)
- MICC (MHC class I polypeptide-related sequence C (pseudogene))
- MIR3976 (microRNA 3976)
- MUC22 (mucin 22)
- PARVA (parvin alpha)
- RNU7-34P (RNA, U7 small nuclear 34 pseudogene)
- RPL34P29 (ribosomal protein L34 pseudogene 29)
- RPL3P2 (ribosomal protein L3 pseudogene 2)
- SLC6A20 (solute carrier family 6 member 20)
- TCF19 (transcription factor 19)
- TEAD1 (TEA domain transcription factor 1)
- THEMIS3P (thymocyte selection associated family member 3, pseudogene)
- TNXB (tenascin XB)
- TSBP1 (testis expressed basic protein 1)
- UBQLN1P1 (ubiquilin 1 pseudogene 1)
- WASF5P (WASP family member 5, pseudogene)

Gene list: Lymphocytes
